Kinase: ZAP70 (zeta chain of T cell receptor associated protein kinase 70)
Organism: Homo sapiens
Source: KEA3, HIPPIE library
Content: binding partners from HIPPIE

Interacting proteins (91):
- TUBA1B (tubulin alpha 1b)
- KIT (KIT proto-oncogene, receptor tyrosine kinase)
- MUC1 (mucin 1, cell surface associated)
- DAPK1 (death associated protein kinase 1)
- FYN (FYN proto-oncogene, Src family tyrosine kinase)
- LAX1 (lymphocyte transmembrane adaptor 1)
- SH2B3 (SH2B adaptor protein 3)
- ACP1 (acid phosphatase 1)
- CD4 (CD4 molecule)
- HCK (HCK proto-oncogene, Src family tyrosine kinase)
- PIK3R3 (phosphoinositide-3-kinase regulatory subunit 3)
- ERBB3 (erb-b2 receptor tyrosine kinase 3)
- CD3E (CD3 epsilon subunit of T-cell receptor complex)
- HSP90AA1 (heat shock protein 90 alpha family class A member 1)
- CD247 (CD247 molecule)
- LRRK2 (leucine rich repeat kinase 2)
- SLA2 (Src like adaptor 2)
- FCRL3 (Fc receptor like 3)
- NDUFB8 (NADH:ubiquinone oxidoreductase subunit B8)
- RNF41 (ring finger protein 41)
- SOS1 (SOS Ras/Rac guanine nucleotide exchange factor 1)
- TYROBP (transmembrane immune signaling adaptor TYROBP)
- MET (MET proto-oncogene, receptor tyrosine kinase)
- PTPRC (protein tyrosine phosphatase receptor type C)
- LCP2 (lymphocyte cytosolic protein 2)
- CBLB (Cbl proto-oncogene B)
- VAV1 (vav guanine nucleotide exchange factor 1)
- LAT (linker for activation of T cells)
- SHB (SH2 domain containing adaptor protein B)
- EGFR (epidermal growth factor receptor)
- PLCG1 (phospholipase C gamma 1)
- ZAP70 (zeta chain of T cell receptor associated protein kinase 70)
- ANAPC11 (anaphase promoting complex subunit 11)
- LCK (LCK proto-oncogene, Src family tyrosine kinase)
- TUBA4A (tubulin alpha 4a)
- USP12 (ubiquitin specific peptidase 12)
- PAG1 (phosphoprotein membrane anchor with glycosphingolipid microdomains 1)
- NR0B2 (nuclear receptor subfamily 0 group B member 2)
- DEF6 (DEF6 guanine nucleotide exchange factor)
- GRB2 (growth factor receptor bound protein 2)
- TUBA1A (tubulin alpha 1a)
- CBLC (Cbl proto-oncogene C)
- DBNL (drebrin like)
- BLNK (B cell linker)
- SIT1 (signaling threshold regulating transmembrane adaptor 1)
- PRLR (prolactin receptor)
- PTPN6 (protein tyrosine phosphatase non-receptor type 6)
- USP2 (ubiquitin specific peptidase 2)
- YES1 (YES proto-oncogene 1, Src family tyrosine kinase)
- SHC2 (SHC adaptor protein 2)
- PIK3CD (phosphatidylinositol-4,5-bisphosphate 3-kinase catalytic subunit delta)
- SHC1 (SHC adaptor protein 1)
- DUS3L (dihydrouridine synthase 3 like)
- IFNAR1 (interferon alpha and beta receptor subunit 1)
- PIK3R2 (phosphoinositide-3-kinase regulatory subunit 2)
- HSPA4 (heat shock protein family A (Hsp70) member 4)
- GRAP2 (GRB2 related adaptor protein 2)
- CD86 (CD86 molecule)
- ABL1 (ABL proto-oncogene 1, non-receptor tyrosine kinase)
- CD79B (CD79b molecule)
- PTPN22 (protein tyrosine phosphatase non-receptor type 22)
- SH3BP2 (SH3 domain binding protein 2)
- FCGR3A (Fc gamma receptor IIIa)
- SLA (Src like adaptor)
- GAB2 (GRB2 associated binding protein 2)
- BTK (Bruton tyrosine kinase)
- PLCG2 (phospholipase C gamma 2)
- MAPK12 (mitogen-activated protein kinase 12)
- PTPN3 (protein tyrosine phosphatase non-receptor type 3)
- PTK2B (protein tyrosine kinase 2 beta)
- NCK1 (NCK adaptor protein 1)
- APP (amyloid beta precursor protein)
- PIK3R1 (phosphoinositide-3-kinase regulatory subunit 1)
- RASA1 (RAS p21 protein activator 1)
- CD38 (CD38 molecule)
- CD8A (CD8 subunit alpha)
- ASB3 (ankyrin repeat and SOCS box containing 3)
- CARD11 (caspase recruitment domain family member 11)
- CRK (CRK proto-oncogene, adaptor protein)
- PIK3CB (phosphatidylinositol-4,5-bisphosphate 3-kinase catalytic subunit beta)
- WIPF1 (WAS/WASL interacting protein family member 1)
- HAVCR2 (hepatitis A virus cellular receptor 2)
- CD8B (CD8 subunit beta)
- PIK3CA (phosphatidylinositol-4,5-bisphosphate 3-kinase catalytic subunit alpha)
- CBL (Cbl proto-oncogene)
- SLAMF6 (SLAM family member 6)
- CRKL (CRK like proto-oncogene, adaptor protein)
- CSK (C-terminal Src kinase)
- PEAR1 (platelet endothelial aggregation receptor 1)
- NFAM1 (NFAT activating protein with ITAM motif 1)
- CD5 (CD5 molecule)
